Organism: Schizosaccharomyces pombe
Source: PomBase single-locus phenotype annotations

Genes whose perturbation gives this phenotype (2):
- lig4 (DNA repair ligase Lig4): lig4delta (deletion, cell growth assay) PMID:15226425
- pku70 (Ku domain protein Pku70): pku70delta (deletion, cell growth assay) PMID:15226425

Phenotype: sensitive to ionizing radiation during mitotic G1 phase
A cell phenotype observed in the vegetative growth phase of the life cycle in which cells show increased sensitivity to ionizing radiation during G1 phase of the mitotic cell cycle.
Identifier: FYPO:0004868
Synonyms: decreased growth during cellular response to ionizing radiation during mitotic G1 phase; decreased vegetative cell population growth during cellular response to ionizing radiation during mitotic G1 phase; hypersensitive to ionizing radiation during mitotic G1 phase; sensitive to ionizing radiation during G1 phase of mitotic cell cycle; sensitive to ionizing radiation during mitotic G1 phase during vegetative growth; sensitive to IR during mitotic G1 phase
Parent terms: is a sensitive to ionizing radiation during vegetative growth
